regulation of fibroblast proliferation
Rattus norvegicus, Gene Ontology annotations

Any process that modulates the frequency, rate or extent of multiplication or reproduction of fibroblast cells.

Identifier: GO:0048145
Parent terms: is a regulation of cell population proliferation
Regulates: regulates fibroblast proliferation
Child terms with annotated genes: positive regulation of fibroblast proliferation (76); negative regulation of fibroblast proliferation (41); regulation of hepatic stellate cell proliferation (7); regulation of pancreatic stellate cell proliferation (2)
Aspect: biological process
Evidence codes: IDA direct assay; IMP mutant phenotype; ISO sequence orthology

Genes annotated directly (5):
- Brpf1 (bromodomain and PHD finger containing, 1): acts upstream of or within, ISO
- Creb1 (cAMP responsive element binding protein 1): involved in, IMP PMID:19285017
- Fntb (farnesyltransferase, CAAX box, subunit beta): acts upstream of or within, ISO
- Nbn (nibrin): involved in, IDA PMID:12637527
- Zmpste24 (zinc metallopeptidase STE24): acts upstream of or within, ISO

Further genes annotated to more specific terms (115):
Abl1, Ager, Agt, Agtr2, Anxa2, Aqp1, Asz1, B4galt7, Bax, Bmi1, Btc, C1ql4, Ccna2, Ccnb1, Cd300a, Cd74, Cdc6, Cdc73, Cdk4, Cdk6, Cdkn1a, Cripto, Ctc1, Dab2ip, Dach1,
Ddr2, Dhx9, Dicer1, E2f1, Egf, Egfr, Emd, Ereg, Esr1, Fbln1, Fbrs, Fbxo4, Fgf10, Fn1, Fndc3b, Fosl2, Fth1, Gas6, Grk2, Gstp1, Ifi30, Ifng, Igf1, Il13, Itgb3,
Jun, Kcnn4, Kmt2c, Kng2, Lig4, Lta, Lzts2, Med25, Med31, Mif, Mir152, Mir223, Mir30a, Mir433, Mir494, Mir499a, Mmp9, Morc3, Mrtfa, Myb, Myc, Nf1, Ngfr, Nlrc3, Nras,
Parp10, Pawr, Pdgfa, Pdgfb, Pdgfc, Pdgfd, Pdgfra, Pdgfrb, Pex2, Pla2g1b, Pmaip1, Pml, Pparg, Prkdc, Ptprz1, Rasa1, Rasgrf1, Rnaseh2b, Rps3a, Serpine1, Sfrp1, Sirt6, Ski, Sod2, Sphk1,
Tgfb1, Tgif1, Thy1, Tp53, Tp53inp1, Trim32, Tsc2, Uts2, Uts2r, Wapl, Wnt1, Wnt2, Wnt5a, Xrcc4, Zmiz1
